Organism: Mus musculus
Source: Gene Ontology annotations
Aspect: biological process
Further genes annotated only to more specific terms: 1228
Evidence codes: IGI genetic interaction

Genes annotated directly (2):
- Camsap3 (calmodulin regulated spectrin-associated protein family, member 3): involved in, IGI with UniProtKB:Q9P1Y5 PMID:23169647
- Camsap2 (calmodulin regulated spectrin-associated protein family, member 2): involved in, IGI with UniProtKB:Q08AD1 PMID:23169647

GO term: regulation of organelle organization
Any process that modulates the frequency, rate or extent of a process involved in the formation, arrangement of constituent parts, or disassembly of an organelle.
Identifier: GO:0033043
Synonyms: regulation of organelle organisation
Parent terms: is a regulation of cellular component organization
Regulates: regulates organelle organization
Child terms with annotated genes: positive regulation of organelle organization (553); negative regulation of organelle organization (363); regulation of mitochondrion organization (132); regulation of vesicle fusion (50); regulation of chromosome organization (241); regulation of vacuole organization (67); regulation of cytoskeleton organization (548); regulation of nuclear division (157); regulation of synaptic vesicle budding from presynaptic endocytic zone membrane (1); regulation of peroxisome organization (3); regulation of autophagosome maturation (18); regulation of organelle assembly (249); regulation of melanosome organization (2); regulation of nucleus organization (2); regulation of Golgi organization (17); regulation of endoplasmic reticulum tubular network organization (5); regulation of secretory granule organization (2); regulation of endosome organization (5); regulation of phagosome maturation (3); regulation of postsynaptic density organization (28)
